positive regulation of miRNA-mediated gene silencing
Bos taurus, Gene Ontology annotations

A process that activates or increases the frequency, rate or extent of gene silencing by a microRNA (miRNA).

Identifier: GO:2000637
Synonyms: positive regulation of gene silencing by miRNA; positive regulation of microRNA-mediated gene silencing
Parent terms: is a regulation of miRNA-mediated gene silencing; is a positive regulation of post-transcriptional gene silencing by RNA
Regulates: positively regulates miRNA-mediated post-transcriptional gene silencing
Child terms with annotated genes: positive regulation of miRNA processing (4)
Aspect: biological process
Evidence codes: IEA electronic annotation; ISS sequence or structural similarity

Genes annotated directly (5):
- ZFP36 (ZFP36 ring finger protein): involved in, IEA; ISS
- FXR1 (FMR1 autosomal homolog 1): involved in, IEA; ISS
- PUM2 (pumilio RNA binding family member 2): involved in, IEA
- TIAL1 (TIA1 cytotoxic granule associated RNA binding protein like 1): involved in, IEA
- PUM1 (pumilio RNA binding family member 1): involved in, IEA

Further genes annotated to more specific terms (4):
TRUB1 TGFB1 BMP4 DGCR8
